GO term: biotin binding
Species: Xenopus laevis
Database: Gene Ontology annotations
Description: Binding to biotin (cis-tetrahydro-2-oxothieno(3,4-d)imidazoline-4-valeric acid), the (+) enantiomer of which is very widely distributed in cells and serves as a carrier in a number of enzymatic beta-carboxylation reactions.
Identifier: GO:0009374
Synonyms: vitamin B7 binding; vitamin H binding
Parent terms: is a vitamin binding; is a monocarboxylic acid binding; is a heterocyclic compound binding; is a sulfur compound binding
Aspect: molecular function
Evidence codes: IEA electronic annotation

Genes annotated directly (1):
- avd.2.L (avidin, gene 2 L homeolog): enables, IEA
